Set: Central areolar choroidal dystrophy ORPHA:75377
Species: Homo sapiens
Database: Enrichr library Orphanet Augmented 2021
Set type: genes associated with a disease
Resource: http://www.orphadata.org/

Genes (102):
ABCG4, ACTC1, ADAMTS8, AF186192, ALPL, AMPH, ANKRD33, ASIC2, ATP1A2, BRINP1, C1QL2, CA10, CABP2, CACNA1F, CACNG5, CCKBR, CNMD, CRABP1, DAB1, DCLK3, DEFB119, DUSP26, EFS, EIF4E1B, FABP12,
FAIM2, FRZB, FXYD6, GAL3ST3, GALNT17, GDF10, GFRA2, GNAT1, GUCA1A, GUCA1C, GUCY2D, HAPLN4, HEPH, HHIPL1, IGLON5, IGSF21, IQSEC3, IRAG1, JPH4, KCNA5, LRIT1, LRIT2, MAGEL2, MCHR1, NDN,
NEFM, NKAPL, NPVF, NTM, OPCML, OPN1LW, OR6B3, OTX2, PCARE, PDE6H, PHF24, PLAAT5, PLPPR4, PNMA8B, PRPH2, PTPN5, PTPRN, RASL12, RAX, RBP3, RCVRN, RHO, RS1, SEMA5B, SERP2,
SERPING1, SEZ6L, SFRP2, SGIP1, SHISA6, ST8SIA3, STMN2, SYN1, SYNDIG1L, SYNPR, SYT6, TACR3, TAFA4, TCEAL2, TCEAL5, TCEAL7, TMEM132D, TMEM215, TMEM35A, TULP1, VAT1L, VSX2, WIF1, WSCD2, XKR7,
ZMAT4, ZNF135
